metachromatic leukodystrophy
Homo sapiens, DISEASES (Jensen lab), knowledge channel; confidence from 1 to 5

A sphingolipidosis characterized by the accumulation of sulfatides in cells, especially the myelin producing cells of the nervous system.

Identifier: DOID:10581
Synonyms: ARSA deficiency; arylsulfatase A deficiency; Arylsulfatase A Deficiency Disease; Cerebral sclerosis, Diffuse, Metachromatic Form; cerebroside sulfatase deficiency; Cerebroside Sulphatase Deficiency Disease
Parent terms: is a sphingolipidosis; is a Sulfatidosis; is a Hereditary Central Nervous System Demyelinating Diseases

Genes annotated directly (4):
- ARSA (arylsulfatase A): confidence 5, MedlinePlus | confidence 4, UniProtKB-KW
- ARSB (arylsulfatase B): confidence 4, UniProtKB-KW
- PSAP (prosaposin): confidence 5, MedlinePlus | confidence 4, UniProtKB-KW
- SUMF1 (sulfatase modifying factor 1): confidence 4, UniProtKB-KW
